Compounds and their targets, DrugCentral
Organism: Methanosarcina thermophila

acetazolamide: Carbonic anhydrase (P40881; pKi 7.22; enzyme)
celecoxib: Carbonic anhydrase (P40881; pKi 6.85; enzyme)
dichlorphenamide: Carbonic anhydrase (P40881; pKi 6.82; enzyme)
dorzolamide: Carbonic anhydrase (P40881; pKi 6.39; enzyme)
ethoxzolamide: Carbonic anhydrase (P40881; pKi 6.7; enzyme)
mafenide: Carbonic anhydrase (P40881; pKi 6.46; enzyme)
methazolamide: Carbonic anhydrase (P40881; pKi 6.85; enzyme)
sulfanilamide: Carbonic anhydrase (P40881; pKi 6.6; enzyme)
topiramate: Carbonic anhydrase (P40881; pKi 6.92; enzyme)
valdecoxib: Carbonic anhydrase (P40881; pKi 6.89; enzyme)
